PDE1A (Homo sapiens): relations recorded in curated interaction databases

PDE1A interacts with APOA1 (BioGRID/HPRD) [PMID 11991719]; APP (BioGRID) [PMID 21832049]; CALM1 (BioGRID/HPRD) [PMID 12135876]; CALM2 (BioGRID/HPRD) [PMID 12135876]; CALM3 (BioGRID/HPRD) [PMID 12135876]; GBF1 (BioGRID) [PMID 31519766]; HTT (IntAct) [PMID 32814053]; MBP (BioGRID) [PMID 22968126]; PDE1C (IntAct/BioGRID) [PMID 28514442, 33961781]; YWHAZ (IntAct) [PMID 16959763].